GO0001652 granular component
Homo sapiens, miEAA, miRWalk GO mature

microRNAs (10):
- hsa-miR-652-3p
- hsa-miR-92a-3p
- hsa-miR-10b-5p
- hsa-miR-20a-5p
- hsa-miR-92b-3p
- hsa-miR-34a-5p
- hsa-miR-124-3p
- hsa-miR-324-5p
- hsa-miR-181b-5p
- hsa-miR-335-5p
